# Auditory Neuropathy Spectrum Disorder

Organism: Homo sapiens
Source: Harmonizome dataset DisGeNET Gene-Disease Associations
Set type: disease
Association: gene-disease associations curated from genetic association studies
Measurement: genetic association by data aggregation from genome-wide association and other genetic association studies

Genes (24):
- TIMM8A (translocase of inner mitochondrial membrane 8A)
- MYO7A (myosin VIIA)
- TMPRSS3 (transmembrane serine protease 3)
- GJB2 (gap junction protein beta 2)
- OTOF (otoferlin)
- TBC1D24 (TBC1 domain family member 24)
- STRC (stereocilin)
- ATP1A3 (ATPase Na+/K+ transporting subunit alpha 3)
- PCDH15 (protocadherin related 15)
- TMEM126A (transmembrane protein 126A)
- DIAPH3 (diaphanous related formin 3)
- F11 (coagulation factor XI)
- PCDH9 (protocadherin 9)
- AIFM1 (apoptosis inducing factor mitochondria associated 1)
- SLC26A4 (solute carrier family 26 member 4)
- SPTBN4 (spectrin beta, non-erythrocytic 4)
- MPZ (myelin protein zero)
- OPA1 (OPA1 mitochondrial dynamin like GTPase)
- PTCRA (pre T cell antigen receptor alpha)
- BHLHE22 (basic helix-loop-helix family member e22)
- TMTC2 (transmembrane O-mannosyltransferase targeting cadherins 2)
- GIPC3 (GIPC PDZ domain containing family member 3)
- PJVK (pejvakin)
- SLC52A2 (solute carrier family 52 member 2)

Link: https://www.disgenet.org/browser/0/1/0/C2732267
